Relations of Homo sapiens LINC00938 in curated interaction databases, through Pathway Commons

LINC00938 interacts with DDX39A (BioGRID) [PMID 32393512].